Organism: Schizosaccharomyces pombe
Source: PomBase single-locus phenotype annotations

Genes whose perturbation gives this phenotype (11):
- dfp1 (Hsk1-Dfp1 kinase complex regulatory subunit Dfp1): him1-Del5 (partial_amino_acid_deletion, Not assayed or wild type, Flow cytometry data) PMID:11402029
- orc1 (origin recognition complex subunit Orc1): orp1-4 (unknown, Not assayed or wild type, Flow cytometry data) PMID:8895665
- sak1 (DNA-binding transcription factor Sak1): sak1delta (deletion, Flow cytometry data) PMID:25908789
- mei2 (RNA-binding protein Mei2): mei2-SATA (amino_acid_mutation, Overexpression, Other) PMID:9062192
- cdc10 (DNA-binding transcription factor, MBF transcription factor complex subunit Cdc10): cdc10-129 (amino_acid_mutation, Not assayed or wild type, Flow cytometry data) PMID:21118960
- nap1 (histone H2A-H2B chaperone Nap1): nap1+ (wild_type, Overexpression, Flow cytometry data) PMID:18474252
- cdc20 (DNA polymerase epsilon catalytic subunit Cdc20): cdc20-M10 (unknown, Not assayed or wild type, Flow cytometry data) PMID:7796804
- pfs2 (mRNA cleavage and polyadenylation specificity factor complex, WD repeat protein Pfs2): pfs2-11 (unknown, Not assayed or wild type, transcript expression level) PMID:15743824
- cdc22 (ribonucleoside reductase large subunit Cdc22): cdc22-M45 (unknown, Not assayed or wild type, Flow cytometry data) PMID:7796804
- cdc2 (cyclin-dependent protein kinase Cdk1/Cdc2): cdc2-M26 (amino_acid_mutation, Not assayed or wild type, Flow cytometry data) PMID:9303312
- res1 (MBF transcription factor complex subunit Res1): res1delta (deletion, Other) PMID:7916653; res1- (unknown, Not assayed or wild type, Flow cytometry data) PMID:1464317

Phenotype: abnormal cell cycle arrest at mitotic G1/S phase transition
A cellular process phenotype in which progression through the mitotic cell cycle is arrested at the mitotic G1/S phase transition, under conditions where arrest is not a normal occurrence.
Identifier: FYPO:0003449
Synonyms: abnormal cell cycle arrest at G1/S phase transition during mitotic cell cycle; abnormal cell cycle arrest at mitotic G1/S phase transition during vegetative growth; abnormal cell cycle arrest with unreplicated DNA at mitotic G1/S phase transition; abnormal mitotic cell cycle arrest at G1/S phase transition; abnormal mitotic G1/S phase arrest; cell cycle arrest at mitotic G1/S phase transition
Parent terms: is a abnormal mitotic cell cycle arrest with unreplicated DNA; is a abnormal cell cycle arrest in mitotic G1 phase
